GOBP_GAMMA_DELTA_T_CELL_ACTIVATION
Mus musculus, MSigDB 2026.2.Mm, GO biological process

gamma-delta T cell activation

Exact source: GO:0046629

Members (23):
- Alkbh5 (alkB homolog 5, RNA demethylase)
- Ccr9 (C-C motif chemokine receptor 9)
- Cxadr (coxsackie virus and adenovirus receptor)
- Egr3 (early growth response 3)
- Gimap3 (GTPase, IMAP family member 3)
- Gimap5 (GTPase, IMAP family member 5)
- Gpr18 (G protein-coupled receptor 18)
- Itk (IL2 inducible T cell kinase)
- Jag2 (jagged 2)
- Jaml (junction adhesion molecule like)
- Lck (lck proto-oncogene, Src family tyrosine kinase)
- Lef1 (lymphoid enhancer binding factor 1)
- Nckap1l (NCK associated protein 1 like)
- Ptprc (protein tyrosine phosphatase receptor type C)
- Rorc (RAR-related orphan receptor gamma)
- Scart1 (scavenger receptor family member expressed on T cells 1)
- Scart2 (scavenger receptor family member expressed on T cells 2)
- Sox13 (SRY (sex determining region Y)-box 13)
- Sox4 (SRY (sex determining region Y)-box 4)
- Stat5a (signal transducer and activator of transcription 5A)
- Stat5b (signal transducer and activator of transcription 5B)
- Syk (spleen tyrosine kinase)
- Tcf7 (transcription factor 7, T cell specific)
